# DNA topoisomerase activity

Organism: Caenorhabditis elegans
Source: Gene Ontology annotations
Aspect: molecular function
Evidence codes: IEA electronic annotation

Catalysis of the transient cleavage and passage of individual DNA strands or double helices through one another, resulting a topological transformation in double-stranded DNA.

Genes annotated directly (2):
- top-3A (DNA topoisomerase 3): enables, IEA
- top-3B (DNA topoisomerase): enables, IEA

Further genes annotated to more specific terms (5):
- top-2 (DNA topoisomerase 2 top-2)
- top-1 (DNA topoisomerase 1)
- spo-11 (DNA topoisomerase (ATP-hydrolyzing);Meiotic recombination protein spo-11)
- R05D3.12 (DNA topoisomerase 2;Putative DNA topoisomerase 2, mitochondrial)
- cin-4 (DNA topoisomerase-like protein cin-4)

Identifier: GO:0003916
Parent terms: is a nucleic acid conformation isomerase activity; is a catalytic activity, acting on DNA
Child terms with annotated genes: DNA topoisomerase type I (single strand cut, ATP-independent) activity (3); DNA topoisomerase type II (double strand cut, ATP-hydrolyzing) activity (4)
